Organism: Mus musculus
Source: miEAA, miRBase Seed family mature

microRNAs (1):
mmu-miR-7007-3p

microRNA set: CCAUCCA
